Organism: Homo sapiens
Source: Harmonizome dataset TISSUES Text-mining Tissue Protein Expression Evidence Scores
Set type: tissue
Association: protein-tissue associations from automated text-mining of biomedical literature
Measurement: association by text-mining

Genes (70):
- ELMO3 (engulfment and cell motility 3)
- GCG (glucagon)
- GNAT3 (G protein subunit alpha transducin 3)
- PCSK1 (proprotein convertase subtilisin/kexin type 1)
- LRATD2 (LRAT domain containing 2)
- GPBAR1 (G protein-coupled bile acid receptor 1)
- NSMCE2 (NSE2 SUMO ligase component of SMC5/6 complex)
- EDA2R (ectodysplasin A2 receptor)
- EDAR (ectodysplasin A receptor)
- TAS2R38 (taste 2 receptor member 38)
- TRIB1 (tribbles pseudokinase 1)
- NR1H4 (nuclear receptor subfamily 1 group H member 4)
- IRS2 (insulin receptor substrate 2)
- GLP2R (glucagon like peptide 2 receptor)
- STC1 (stanniocalcin 1)
- ITPR2 (inositol 1,4,5-trisphosphate receptor type 2)
- SLC27A4 (solute carrier family 27 member 4)
- DPP4 (dipeptidyl peptidase 4)
- GPR119 (G protein-coupled receptor 119)
- ADNP (activity dependent neuroprotector homeobox)
- FUT6 (fucosyltransferase 6)
- XCR1 (X-C motif chemokine receptor 1)
- INS (insulin)
- NDUFB9 (NADH:ubiquinone oxidoreductase subunit B9)
- MTSS1 (MTSS I-BAR domain containing 1)
- TAS1R3 (taste 1 receptor member 3)
- UCP2 (uncoupling protein 2)
- PDX1 (pancreatic and duodenal homeobox 1)
- PAX4 (paired box 4)
- MUC3A (mucin 3A, cell surface associated)
- CDX2 (caudal type homeobox 2)
- NPC1L1 (NPC1 like intracellular cholesterol transporter 1)
- NKX2-2 (NK2 homeobox 2)
- TCF7L2 (transcription factor 7 like 2)
- PRDX1 (peroxiredoxin 1)
- GAS6 (growth arrest specific 6)
- PYY (peptide YY)
- FGFR2 (fibroblast growth factor receptor 2)
- DCXR (dicarbonyl and L-xylulose reductase)
- CTNND1 (catenin delta 1)
- GDF15 (growth differentiation factor 15)
- CHRM3 (cholinergic receptor muscarinic 3)
- SREBF2 (sterol regulatory element binding transcription factor 2)
- CHGA (chromogranin A)
- BIRC2 (baculoviral IAP repeat containing 2)
- ELAVL1 (ELAV like RNA binding protein 1)
- ATF3 (activating transcription factor 3)
- CDH1 (cadherin 1)
- FAAH (fatty acid amide hydrolase)
- GRP (gastrin releasing peptide)
- GSTT4 (glutathione S-transferase theta 4)
- GSTT1 (glutathione S-transferase theta 1)
- ISL1 (ISL LIM homeobox 1)
- MUC2 (mucin 2, oligomeric mucus/gel-forming)
- AKT1 (AKT serine/threonine kinase 1)
- UGT1A3 (UDP glucuronosyltransferase family 1 member A3)
- SLC35A2 (solute carrier family 35 member A2)
- FOXM1 (forkhead box M1)
- CCR1 (C-C motif chemokine receptor 1)
- HDAC1 (histone deacetylase 1)
- UGT1A7 (UDP glucuronosyltransferase family 1 member A7)
- UGT1A10 (UDP glucuronosyltransferase family 1 member A10)
- PAX6 (paired box 6)
- UGT1A8 (UDP glucuronosyltransferase family 1 member A8)
- UGT1A5 (UDP glucuronosyltransferase family 1 member A5)
- GSTM1 (glutathione S-transferase mu 1)
- GAST (gastrin)
- PAX2 (paired box 2)
- PPARG (peroxisome proliferator activated receptor gamma)
- GLS2 (glutaminase 2)

Gene set: intestinal cancer cell
